# familial temporal lobe epilepsy 5

Organism: Homo sapiens
Source: GenCC gene-disease validity submissions

Genes (1):
- CPA6 (carboxypeptidase A6): limited (autosomal dominant, Ambry Genetics); limited (autosomal dominant, Labcorp Genetics (formerly Invitae)) PMID:21922598 PMID:23105115

Identifier: MONDO:0013741
